Organism: Homo sapiens
Source: ChEA3 tissue library, adipose
Content: genes co-expressed with the factor in samples of this tissue

Co-expressed genes (300):
ZNF816, RPS18P9, SEC22B, UNC119B, FSIP1, AASDHPPT, NUP37, SLC30A5, BRMS1L, ZSCAN32, EXO5, C3orf38, DNAAF19, ACBD3, GOLM2, RCN1, ZNF256, DUSP19, HDX, NBDY, PRPF18, ZNF883, ZNF137P, CHSY3, UBE2Q2,
MBL1P, THAP9, SPTLC1, RP1-152L7.5, MAP9, BEND3P1, SNAPC1, LINC03124, RAMAC, JRKL, RP11-89K11.1, REP15, IFT70A, HEXA, SUGT1P1, EIF2AK3, ITFG1, CDC42EP3, CTD-2331H12.8, TTLL1, IMPA1, ALX3, ZNF57, BBOF1, TMED7-TICAM2,
MGAT2, RAET1G, TMEM128, TSTD3P, HSPA14, IFT70B, U47924.6, ARMH4, ENO4, CENPBD1P, API5, OS9, IQUB, INCA1, RP11-27I1.4, CIBAR1, KCTD16, MRPS31P4, UCHL3, TMEM260, ZFP90, LSM11, CH17-13I23.3, FAM86HP, TMEM231,
ALG10, RNF2, INTS12, CCPG1, SYNJ2BP-COX16, CYP2G1P, AC093724.2, ORC3, ATE1OSP, ZNF174, STX6, NARS2, DPY19L4, NUS1, ORAI3, RP11-65B7.2, GAPDHS, LRIF1, RP11-453E17.3, H1-12P, FBXL13, GPN1, RP11-495P10.10, MYADML2, TGFBR3L,
RP11-467J12.4, FAM187A, TSLP, THUMPD3, GPR158, RPSAP41, ZNF702P, CCDC181, ATG101, RP13-512J5.1, C14orf93, MRPS9, WHR1, MALRD1, MCMDC2, FGF14, RP11-15B24.5, POLR1H, FAM149B1, ZNF550, NT5C1B, MED27, OBI1, RP11-10K17.3, SMIM10L2B,
RP11-113D6.10, ADSS2, RP11-111F5.5, AC243587.1, HMGN2P5, ZNF547, TMF1, ZNF140, FAM86FP, ATXN7L3B, TMEM167A, SVIL2P, PRIM2, ZNF23, RIOX1, MIPEPP3, MKRN3, KDM8, OR2C3, PPIEL, UBXN8, GALNT7, ZKSCAN7, BEND3, PTCHD3P1,
RXYLT1, TP53TG3D, CCL27, RFESD, FBXL22, AC108938.5, TCP10L, CERS2, EMC9, CACNB2, BMS1, MYLK4, CCDC192, RP11-12A20.4, C6orf47, KCTD11, GLUD1P3, DONSON, CDX1, CERS6, AC011043.1, NDUFV2P1, PPP1R2, LRRC37A6P, RPL23AP53,
RAB3A, ATG9B, KLHL42, RPL13AP25, RP11-795F19.5, FLRT1, SRP54-AS1, RP11-301M17.1, RP11-496H1.1, RP11-145E5.5, ANKRD18EP, RP11-756A22.7, SORD2P, EOLA2, OVCA2, AKR1C8, AC010547.9, CWC15, MDP1, GPR162, PYY, WASHC2EP, KIF9, HNRNPCP2, ARMCX3,
PFN1P6, ZNF629, SCAMP1, DPH3, ERLEC1P1, SERGEF, ERICH6, ZCCHC18, RP3-461F17.3, FAM91A1, ZNRF2P2, RAB18, SMURF2P1, RP11-50E11.2, WASHC2FP, GSPT2, GET1, SORD, CDRT15, RP11-369J21.13, EIF2S3, BMS1P7, ZCCHC17, HMGB1P35, RP11-456N14.6,
STRIP1, TMEM191B, RP11-345F18.1, VMA12, TPTE2P5, TBCE, CDIPTOSP, MRPS31, NBEAP3, SNX18P26, LMO7DN, C16orf46, AC023908.1, RPL23AP64, PARG, RP11-1223D19.1, ARHGEF38, INHCAP, RP11-55J15.2, CH17-270A2.2, RP11-96L14.7, YTHDF3, OR7E126P, SMIM2, MISFA,
ACMSD, LRRC7, RP11-464D20.2, DUXAP8, TMEM102, RP4-614O4.11, KIZ, MIPEP, AC092835.2, RP11-727A23.1, CD27, RP11-15H20.8, RP11-195F19.5, RP11-343C2.9, AC010642.2, NSUN3, RNY4P13, RP11-23J9.6, RP11-425L10.1, PYY2, FUT4, ZDHHC20, CSPG4P5, IQCH, NUPR2,
CALHM6, AC005779.2, RAB40B, RP11-382B18.5, RP11-723O4.3, ALPP, GPR61, RAB28P5, METTL15, DDN, CARD14, ZNF468, AL135791.1, AC007389.1, AP002884.2, AC009120.3, MFAP3L, PAQR7, CTXN2, RP11-848P1.9, CCDC183, MICE, TPTE2P1, PLGLB2, RP11-815J4.6

Transcription factor: ZNF404 (zinc finger protein 404)
